Organism: Homo sapiens
Source: Enrichr library CCLE Proteomics 2020
Set type: proteins with high abundance in a cell line or tissue by mass spectrometry
Resource: https://portals.broadinstitute.org/ccle

Genes (630):
ABHD2 ABHD5 ACBD5 ACOT11 ACOT2 ACSL5 ACY1 ADAM10 ADGRF1 ADIRF ADPGK AGO2 AGR2 AGR3 AHCYL2 AHNAK2 AHR AK1 AKAP13 ALAD ALG11 ALG5 ALPG ALPP AMMECR1L
ANKRD22 ANKRD31 ANKS1A ANKS4B ANO1 ANP32A ANXA13 ANXA2 ANXA4 AOC1 AP1G2 APAF1 ARF3 ARF6 ARFGAP3 ARHGAP1 ARHGAP27 ARHGAP32 ARHGAP5 ARHGEF12 ARHGEF16 ARHGEF5 ARID3B ARIH1 ARPC2
ARPC3 ARPIN ASAP2 ASB13 ASCC2 ASGR2 ASL ASPH ATE1 ATG12 ATG4B ATG5 ATP13A3 ATP6AP1 ATP6V0C ATP6V0D1 ATP6V1D ATXN3 AVL9 AXIN1 B3GALT5 BANK1 BBS9 BCAS1 BCL2L14
BDH1 BICDL2 BIRC2 BKGD BLTP3B BMP4 BNIP3L BRI3BP BROX C19orf47 C1orf116 C6orf132 CA13 CALML3 CALML4 CAMK2B CAMKV CAPN15 CARMIL1 CARNMT1 CASP10 CAST CCDC186 CD2AP CDA
CDC42 CDC42BPA CDC42BPB CDC42EP2 CDC42EP5 CDC42SE2 CDC50B CDCP1 CDKN2D CEACAM1 CEACAM5 CEACAM6 CEMIP CEP170B CEPT1 CES2 CFD CHAC1 CHMP4A CHMP4B CHMP4C CIB1 CLDN18 CLDN6 CLIC6
CLINT1 CLK3 CLN6 CLRN3 CLTB CMPK1 CNNM2 CNNM4 CNOT7 COG2 COG3 COG4 COG5 COG7 COMT COPA COPB1 COPG1 COPZ1 CORO1B COX6C CPPED1 CRACR2B CRYBG2 CRYL1
CSK CSTB CTBS CTDSPL CTNNBIP1 CTSE CTTN CTTNBP2NL CUL5 CYB561 CYB5B CYP3A4 CYP3A5 CYP4F12 DAD1 DBF4 DCUN1D3 DDAH1 DECR2 DHRS9 DIAPH2 DICER1 DIP2B DMTN DNAJA4
DNM2 DOCK5 DOP1B DPAGT1 DPP3 DRAM2 DYNC2I1 ECM1 EFHD2 EFNB2 EFR3B EGLN1 EI24 EIF4E EIF4EBP2 ELF4 ELMO3 ELOC ELOVL1 EMC4 EML2 EML6 EPB41L1 EPB41L5 EPS8
EPS8L1 EPS8L3 ERG28 ERICH1 ERMP1 ERO1A EXOC1 EXOC3 EXOC4 EXOC5 F2RL1 FAAH FABP1 FAM114A1 FAM13A FAM169A FAM234A FAM3A FAM3C FAM89B FBLIM1 FCGBP FCGRT FMN1 FMR1
FNTA FOCAD FOS FRRS1 FRY FUCA1 FUOM GAK GALC GALE GAN GATA6 GBA2 GCLC GDA GDPGP1 GGACT GGH GGPS1 GIPC2 GMDS GMIP GNPDA1 GNPNAT1 GOLGA5
GON7 GPRC5A GPX2 GSN GSTM3 HACD2 HAUS2 HDHD3 HEATR5A HECTD1 HEPH HEXA HK2 HLCS HMGCS2 HPDL HSD11B2 HSD17B11 HSD17B12 HSPA1A HSPA1L IDNK IFT88 IGFBP1 IGFBP6
IGHM IL18 IL1RN INAVA INF2 INPP1 INPP4B INPPL1 IP6K2 IREB2 IRF9 IST1 ITGB6 ITPK1 ITPKC KALRN KAT6A KCTD3 KHNYN KIAA1191 KIF13B KLK10 KLK6 KLK7 KLK8
KPNA6 KREMEN2 KRT8 KRTCAP3 LAGE3 LAMB3 LAMP1 LAMTOR5 LAPTM4A LDAF1 LDAH LGALS3 LIN52 LIPE LMO7 LMTK2 LNX2 LPCAT4 LPIN2 LPP LRBA LRCH1 LRP10 LRRN4 LYPLA2
LYZ MAF1 MAFF MAGI1 MAGT1 MAN2C1 MAP6 MAPK3 MARK1 MBOAT2 MCFD2 MCU MDM2 METTL26 MINDY1 MINDY3 MISP MLEC MMP14 MMP2 MMP7 MORF4L2 MPI MPST MROH1
MRPL16 MRPL35 MRPL47 MSLN MTFMT MTIF3 MTM1 MUC20 MUC5AC MUC5B MVP MYH14 MYL12A MYL3 MYL6 MYO1E NAA16 NAA30 NADSYN1 NAPG NAT1 NAV1 NAXD NCSTN NDN
NDRG1 NDRG2 NDUFB2 NECTIN4 NEMF NFKBIB NHSL3 NIBAN2 NMRK1 NPEPPS NPNT NT5C NT5C3A NUDT14 NUDT15 OCRL OPLAH ORMDL2 ORMDL3 OSBPL3 OTUD7A P2RX7 PABIR2 PAFAH1B2 PAK1
PAK4 PAPOLA PARP4 PBLD PCDH1 PCDH20 PCMTD1 PDCD10 PDLIM2 PDSS2 PEX11B PEX5L PFKFB2 PGGT1B PGRMC1 PHACTR2 PI16 PIDD1 PIK3CB PIK3IP1 PIR PKLR PKN2 PKNOX1 PLAAT3
PLEK2 PLEKHA6 PLEKHA8 PLEKHG3 PLIN3 PLIN4 PLS1 PNO1 POLR3GL PON2 PON3 PPCDC PPP1R12B PPP1R15B PPP2CA PPP2CB PPP2R5E PRDM10 PRMT2IP PROSER1 PRR15 PRSS22 PSD3 PSME2 PTDSS2
PTGR2 PTPN12 PTPN9 PUDP PUM1 PYCARD PYM1 QSOX1 RAB11B RAB11FIP1 RAB11FIP3 RAB15 RAB2A RAB6C RABGGTA RABL6 RALA RALB RASSF6 RBP2 RDH10 RDH11 REEP2 RHBDF1 RICTOR
RIOK3 RIPK2 RIPK3 RNASET2 RNF128 RNPEP ROCK2 RPL19 RPL28 RPS13 RPS17 RRM2B S100A10 S100A11 S100A4 S100A6 S100P SACK1H SAP30BP SCAMP2 SCOC SDCBP2 SEC14L2 SEC23IP SELENOS
SEMA4B SENP8 SEPHS2 SEPSECS SERINC5 SERPINB5 SERPINE2 SET SFN SFT2D1 SH2D4A SH3BGRL2 SH3BGRL3 SH3D19 SH3RF2 SHB SHF SHROOM1 SIT1 SLC17A5 SLC20A2 SLC27A4 SLC2A1 SLC37A3 SLC9A1
SLC9D1 SLIT1 SLK SMIM19 SMPD3 SMPDL3A SNUPN SNX22 SNX33 SNX9 SOCS6 SPCS2 SPON2 SPPL2B SPRR3 SPTLC2 SRI SSH3 STARD10 STARD9 STK24 STK39 STRN3 STT3B SULT1A3
SULT2B1 SYBU SYNGR2 SYPL1 SYTL2 TACC1 TACC2 TANGO2 TBX3 TCIRG1 TCL1B TEF TFF3 TGIF1 TIMP1 TINAGL1 TJP3 TMBIM1 TMED3 TMEM102 TMEM141 TMEM164 TMEM184C TMEM238 TMEM63A
TMEM68 TMEM9B TMPRSS4 TMT1B TNFRSF10D TNNC2 TOMM20 TP53INP2 TPK1 TRABD TRAPPC9 TRIAP1 TRIM23 TSC22D2 TSPAN15 TSPAN31 TSPAN6 TSPAN8 TST TTC38 TTC9 TWF1 TXNDC17 TXNIP UACA
UFM1 UGT1A1 ULK3 UNC93B1 USH1C USO1 USP3 VILL VIPAS39 VMA21 VPS13C VPS33B VPS37A VSIG1 VSIG10L VSIR VTI1B WDR44 WDR6 WFS1 XIAP XPA YWHAZ ZBTB7B ZFP36
ZFP91 ZNF503 ZNF524 ZNF653 ZNF704

Set: OCUM1 STOMACH TenPx39
